sea-blue histiocytosis
Rattus norvegicus, Alliance of Genome Resources disease annotations

A sphingolipidosis characterized by dysfunctional metabolism of sphingolipids.

Identifier: DOID:4423
Synonyms: sea-blue histiocyte disease; sea-blue histiocyte diseases; sea-blue histiocyte syndrome; sea-blue histiocytoses
Parent terms: is a sphingolipidosis; is a non-Langerhans-cell histiocytosis; is a Dyslipidemias
Evidence codes: IEA electronic annotation

Associated genes (1):
- Apoe (apolipoprotein E): implicated via orthology, IEA based on APOE (Hsa)
